FGFR3 ligand binding and activation
Homo sapiens, miEAA, miRPathDB Reactome mature

microRNAs (5):
- hsa-miR-4643
- hsa-miR-7109-3p
- hsa-miR-433-3p
- hsa-miR-140-5p
- hsa-miR-152-3p
